Organism: Danio rerio
Source: FishEnrichr library Anatomy GeneRIF Predicted zscore
Set type: genes predicted for the term from their co-expression with genes already linked to it

Genes (32):
gpc4, frem1b, prdm5, lamb1a, angptl2b, boc, sulf1, ptch2, gli2a, yap1, cdon, cav1, fzd2, tp63, fgfr1a, dusp6, crabp2a, amotl2a, smo, wnt5b, plxnb2a.1, ism1, col12a1a, hmcn2, lama5,
cd2ap, cemip2, wls, net1, rock2a, fbn3, dlx3b

Gene set: cell
